Organism: Homo sapiens
Source: Enrichr library Azimuth 2023
Set type: marker genes of a cell type
Resource: https://azimuth.hubmapconsortium.org/

Genes (9):
NPSR1, ITGA8, ASIC2, CPNE4, CRYM, HTR2C, ZNF385D, NXPH2, CDH6

Gene set: Motor Cortex-subclass-Layer 5-6 Glutamatergic Neuron, Near-Projecting
